microRNA set: amino-acid betaine metabolic process (GO:0006577)
Species: Homo sapiens
Database: miEAA, GO Annotations indirect mature

microRNAs (66):
hsa-miR-106a-5p, hsa-miR-106b-5p, hsa-miR-1234-3p, hsa-miR-1296-3p, hsa-miR-1304-3p, hsa-miR-150-5p, hsa-miR-17-5p, hsa-miR-186-3p, hsa-miR-1915-3p, hsa-miR-20a-5p, hsa-miR-20b-5p, hsa-miR-302a-3p, hsa-miR-302b-3p, hsa-miR-302c-3p, hsa-miR-302d-3p, hsa-miR-302e, hsa-miR-3151-5p, hsa-miR-3180, hsa-miR-3180-3p, hsa-miR-3196, hsa-miR-3665, hsa-miR-372-3p, hsa-miR-373-3p, hsa-miR-3934-5p, hsa-miR-4258,
hsa-miR-4269, hsa-miR-4438, hsa-miR-4695-3p, hsa-miR-4707-3p, hsa-miR-4726-3p, hsa-miR-4731-5p, hsa-miR-4740-3p, hsa-miR-4772-3p, hsa-miR-498-5p, hsa-miR-5001-3p, hsa-miR-5089-5p, hsa-miR-512-3p, hsa-miR-519d-3p, hsa-miR-520a-3p, hsa-miR-520b-3p, hsa-miR-520c-3p, hsa-miR-520d-3p, hsa-miR-520e-3p, hsa-miR-520g-3p, hsa-miR-520h, hsa-miR-526b-3p, hsa-miR-5589-5p, hsa-miR-619-5p, hsa-miR-6504-3p, hsa-miR-6506-5p,
hsa-miR-6511b-5p, hsa-miR-657, hsa-miR-6715b-5p, hsa-miR-6736-3p, hsa-miR-6764-5p, hsa-miR-6778-3p, hsa-miR-6791-3p, hsa-miR-6811-5p, hsa-miR-6816-5p, hsa-miR-6829-3p, hsa-miR-6836-3p, hsa-miR-6840-3p, hsa-miR-6890-3p, hsa-miR-7107-5p, hsa-miR-7151-3p, hsa-miR-93-5p
